Disease: primary autosomal recessive microcephaly 19
Species: Mus musculus
Database: Alliance of Genome Resources disease annotations
Description: A primary autosomal recessive microcephaly that has material basis in homozygous or compound heterozygous mutation in the COPB2 gene on chromosome 3q23.
Identifier: DOID:0070281
Synonyms: MCPH19
Parent terms: is a autosomal recessive primary microcephaly
Evidence codes: IEA electronic annotation

Associated genes (1):
- Copb2 (COPI coat complex subunit beta 2): implicated via orthology, IEA based on COPB2 (Hsa)
